# TG(22:6(4Z,7Z,10Z,13Z,16Z,19Z)/22:5(4Z,7Z,10Z,13Z,16Z)/o-18:0)

Organism: Homo sapiens
Source: Harmonizome dataset HMDB Metabolites of Enzymes
Set type: metabolite
Association: protein-metabolite associations by manual literature curation
Measurement: association by literature curation

Genes (34):
- PNLIPRP1 (pancreatic lipase related protein 1)
- PNPLA4 (patatin like domain 4, phospholipase and triacylglycerol lipase)
- LPL (lipoprotein lipase)
- DGAT2 (diacylglycerol O-acyltransferase 2)
- CPT1B (carnitine palmitoyltransferase 1B)
- PNLIP (pancreatic lipase)
- APOA4 (apolipoprotein A4)
- CD36 (CD36 molecule (CD36 blood group))
- APOA1 (apolipoprotein A1)
- CEL (carboxyl ester lipase)
- MOGAT2 (monoacylglycerol O-acyltransferase 2)
- MOGAT1 (monoacylglycerol O-acyltransferase 1)
- CPT2 (carnitine palmitoyltransferase 2)
- PNLIPRP2 (pancreatic lipase related protein 2 (gene/pseudogene))
- LIPC (lipase C, hepatic type)
- MOGAT3 (monoacylglycerol O-acyltransferase 3)
- CETP (cholesteryl ester transfer protein)
- LIPG (lipase G, endothelial type)
- LIPF (lipase F, gastric type)
- PLB1 (phospholipase B1)
- SLC27A1 (solute carrier family 27 member 1)
- P4HB (prolyl 4-hydroxylase subunit beta)
- APOB (apolipoprotein B)
- APOC3 (apolipoprotein C3)
- LIPE (lipase E, hormone sensitive type)
- MGLL (monoglyceride lipase)
- CPT1A (carnitine palmitoyltransferase 1A)
- PNPLA3 (patatin like domain 3, 1-acylglycerol-3-phosphate O-acyltransferase)
- LIPA (lipase A, lysosomal acid type)
- APOA5 (apolipoprotein A5)
- DGAT1 (diacylglycerol O-acyltransferase 1)
- CES1 (carboxylesterase 1)
- MTTP (microsomal triglyceride transfer protein)
- APOE (apolipoprotein E)

Link: http://www.hmdb.ca/metabolites/HMDB55938
